# NONHSAG026739

Organism: Homo sapiens
Source: miEAA, NPInter mature

microRNAs (2):
hsa-miR-744-3p hsa-miR-423-5p
